# Severe autosomal recessive macrothrombocytopenia ORPHA:438207

Organism: Homo sapiens
Source: Enrichr library Orphanet Augmented 2021
Set type: genes associated with a disease
Resource: http://www.orphadata.org/

Genes (101):
ABCD1P5, AC008694, AC068042, AC114783, ACTRT2, ADAM6, AF228730, AL031601, ANKRD60, ATP5MC1P3, C10orf120, C16orf78, CETN1, CIMIP4, CST8, CST9L, DNAJB8, DPPA2P2, FAM47B, GML, IFNA5, IFNA6, IFNA7, IRX1P1, KIF2B,
LELP1, MOS, MTHFD2P2, NUP210P1, OR10A7, OR10C1, OR10H2, OR10H3, OR10H4, OR10J1, OR10J3, OR10Z1, OR13C4, OR14J1, OR1D3P, OR1I1, OR1S2, OR2A15P, OR2G1P, OR2G2, OR2J1, OR2J2, OR2J4P, OR2M7, OR2N1P,
OR2T7, OR2U1P, OR2U2P, OR2V2, OR2W5, OR2Y1, OR3A4P, OR4C5, OR4D6, OR4K15, OR4K5, OR4M1, OR51A7, OR51F5P, OR51L1, OR51V1, OR56A4, OR5V1, OR6C3, OR6K2, OR6K6, OR7A1P, OR7C2, OR7D4, OR7G2,
OR8U3, OR9Q2, PDHA2, POM121L10P, POM121L13P, POM121L3P, PPP1R26P5, PRKACG, PRM2, PRNT, PRR23B, RPL30P16, RRM2P2, SERPINA13P, SLC29A4P2, SNX33P1, SRGNP1, SUN5, TAAR8, TAAR9, TBC1D3P3, TEKTL1, TMEM202, TRAF6P1, TUBB8P5,
ZNF646P1
